Organism: Arabidopsis thaliana
Source: Gene Ontology annotations
Aspect: molecular function
Evidence codes: IBA biological aspect of ancestor; IEA electronic annotation

Genes annotated directly (1):
- LigB (catalytic LigB subunit of aromatic ring-opening dioxygenase family): enables, IEA

Genes annotated directly: enables, IBA (19):
- ISU3 (ISCU-like 3)
- AT3G61010 (Ferritin/ribonucleotide reductase-like family protein)
- FER1 (ferretin 1)
- AT3G14140 (2-oxoglutarate-dependent dioxygenase family protein)
- AT3G14160 (2-oxoglutarate-dependent dioxygenase family protein)
- PAP3 (purple acid phosphatase 3)
- AT5G01780 (2-oxoglutarate-dependent dioxygenase family protein)
- FER2 (ferritin 2)
- FH (frataxin-like protein)
- PAP8 (purple acid phosphatase 8)
- FER4 (ferritin 4)
- ALKBH2 (oxidoreductase, 2OG-Fe(II) oxygenase family protein)
- FER3 (ferritin 3)
- ISU1 (SufE/NifU family protein)
- AT1G11780 (oxidoreductase, 2OG-Fe(II) oxygenase family protein)
- PAP17 (purple acid phosphatase 17)
- AT1G25230 (Calcineurin-like metallo-phosphoesterase superfamily protein)
- PAP7 (purple acid phosphatase 7)
- ISU2 (ISCU-like 2)

GO term: ferrous iron binding
Binding to a ferrous iron ion, Fe(II).
Identifier: GO:0008198
Parent terms: is a iron ion binding
